Organism: Mus musculus
Source: Gene Ontology annotations
Aspect: biological process
Evidence codes: IBA biological aspect of ancestor; IDA direct assay; IEA electronic annotation; IGI genetic interaction; IMP mutant phenotype; ISO sequence orthology; ISS sequence or structural similarity

Genes annotated directly (11):
- Gns (glucosamine (N-acetyl)-6-sulfatase): involved in, IMP PMID:33320673; IBA; IEA; ISO
- Gpc1 (glypican 1): involved in, ISS; IEA; ISO
- Gusb (glucuronidase, beta): involved in, IMP PMID:11273777; IMP PMID:23897660; IBA
- Hgsnat (heparan-alpha-glucosaminide N-acetyltransferase): involved in, IGI with UniProtKB:Q68CP4 PMID:16960811; IMP PMID:27491071; IBA
- Hpse (heparanase): involved in, IDA PMID:12460766; ISS; IEA; ISO
- Ids (iduronate 2-sulfatase): involved in, IMP PMID:17876721
- Idua (iduronidase, alpha-L): involved in, IMP PMID:15979918; IMP PMID:25854773; IEA
- Naglu (alpha-N-acetylglucosaminidase (Sanfilippo disease IIIB)): involved in, IMP PMID:10588735
- Sgsh (N-sulfoglucosamine sulfohydrolase (sulfamidase)): involved in, IMP PMID:10561464; IMP PMID:11273777; ISO
- Sulf1 (sulfatase 1): involved in, IBA
- Sulf2 (sulfatase 2): involved in, IBA

GO term: heparan sulfate proteoglycan catabolic process
The chemical reactions and pathways resulting in the breakdown of heparan sulfate proteoglycans, which consist of a core protein linked to a heparan sulfate glycosaminoglycan. The heparan sulfate chain is composed of the repeating disaccharide unit beta-(1,4)-N-acetyl-D-glucosamine-alpha-(1,4)-hexuronic acid, the former being either sulfated or deacetylated on its amino group as well as sulfated on one of its hydroxyl groups, and the latter being a mixture of sulfated and nonsulfated D-glucuronic and L-iduronic acids.
Identifier: GO:0030200
Synonyms: heparan sulfate proteoglycan breakdown; heparan sulfate proteoglycan catabolism; heparan sulfate proteoglycan degradation; heparan sulphate proteoglycan catabolic process; heparan sulphate proteoglycan catabolism
Parent terms: is a proteoglycan catabolic process; is a heparan sulfate proteoglycan metabolic process
